Gene list: OSC20
Species: Homo sapiens
Database: Harmonizome dataset DepMap CRISPR Gene Dependency
Description: Oral Cavity Squamous Cell Carcinoma cell line (Cancer Dependency Map)
Link: https://depmap.org/portal/cell_line/ACH-001626
Set type: cell line
Association: gene-cell line associations by sensitivity of cell line to gene knockdown
Measurement: relative cell proliferation

Genes (629):
PCDHA8, MAP1S, ABCA8, RANBP17, NOX4, EPHA3, RNASE12, MYH4, RAG2, DEFB128, MMP27, LMAN1, SCP2, COL19A1, KBTBD3, CLIP3, CEACAM7, MCC, DEFB123, BBS12, VNN1, C11orf42, ZNF576, GRPR, CILP,
LYG2, MMP8, RAPGEF5, C21orf91, CD2, GINM1, BIRC3, CA2, GIPC2, ZNF571, IGSF10, CNTD1, NELL1, AMOT, IDNK, GKN2, HLTF, RASGEF1B, ADH1B, F2RL1, PALMD, HPS5, TMEM45A, GSTA4, LRRK2,
ACSM1, DEFB136, GABRG2, PKD2, BEST2, ANKIB1, APOBEC4, IL23R, NKX3-1, CACNA1A, IL2, MOV10, TMEM151B, QPRT, ADAD1, IGSF5, SBSPON, ATG4A, CLEC1B, AASDH, NPAS4, MATCAP2, C8A, ADAM20, KHDC3L,
HRH2, PCSK5, PNPLA4, SPINT3, AIPL1, SLC35H1, PGR, PRKACG, LRIG3, SPTB, HSPBAP1, RGS7, KCNN1, KRT39, CTSE, TSPAN5, LACC1, KIF3A, KANSL1L, TAAR1, PRG4, PRSS36, MYO15A, XPO7, KCNB2,
TMEM125, EVPLL, ADGRE1, FAM131B, SPINK2, STAT1, DNAJC28, ZNF575, RASGRP4, ARHGAP19, NKD1, ADAM28, POSTN, AKR1C3, GABRG1, ADGRE5, COL5A1, GAB4, NANP, DAPL1, CELSR3, SYNJ2BP, NIPSNAP2, SLC7A9, CSF1,
SLC22A12, DTX1, ZNF177, KLHL27, CD14, EIF2AK2, NAA11, NEUROG1, APOBR, SI, ALB, ITIH3, ACO1, CFAP161, ARID5A, CES5A, OTOG, NR0B1, AKAP9, ECI2, EPS8L3, ANKRD34C, TSPAN12, SERAC1, WSCD1,
ODF2L, RBM20, DNMT3L, IGSF1, SULT1C3, TANC2, UNC13A, SPINK5, PARPBP, RASAL2, ZFAND2A, TMEM151A, BAX, SLC34A2, MMP13, SLC17A3, ACOX1, MBL2, VWF, WDPCP, IPCEF1, GABRB1, IL36R, GAREM1, CFAP43,
CCDC7, PATJ, SIX6, MINAR2, ANO3, SLC13A3, CCDC172, TRIM67, RIMS4, ASB12, ATXN7L2, GRAMD2B, SRRM5, TRIQK, USP11, NCR3LG1, NUDCD1, GAL3ST1, CCDC186, ZNF195, PFKFB2, SPTLC3, PNMA2, UBAP2, ZPLD1,
SERPINB10, HSPA13, PLPPR1, MCOLN2, MYBPC3, LRRC4, GGH, CCER2, GPR50, MYO7A, ATP8B2, CEP126, LY75, GPR141, CFAP263, RNASE4, SAMD13, FAM47E, CLEC4C, LRRTM1, ZBTB32, HOXB1, ERAP1, PARP14, ISLR2,
BMP1, TRPV6, PPP2R2B, PGAP6, SLC5A1, OMP, GPR155, SEMA6A, DYNC2H1, NEMP1, GALNT17, ISLR, HIP1R, SUSD5, CACNA1S, WDR87, TLCD4, DEFB116, SLC22A25, SMCO4, GPNMB, SEMA3G, ADAMTS19, NUDT6, CADM4,
SH3TC2, CD22, LGR6, HSPH1, ZNF727, PDP1, GRIK5, KLHL31, RIPK3, MAP4K2, CERS3, SPATA9, MAPDA, FAM184B, MTMR7, DDIT4L, IL1RAPL2, GDF2, OLR1, PTPN4, BCAP31, SLC26A9, DYDC1, APBA1, ARPC1A,
PARD6A, MYO1B, DENND6A, VAMP3, ALOX5, TSHB, NLGN2, TBC1D8, RAB3D, ZNF804B, SLC5A12, THBS3, ARHGDIB, PLEKHH2, ALKBH3, GPR34, EPHX2, SLC5A5, RBFOX2, NPR2, DRP2, ANKRD35, CAMKV, SPN, HLA-DRA,
TMEM39A, INSRR, TNFSF14, PPEF1, TBC1D1, RFC1, SGCB, EGLN1, REPS1, TMEM63B, LIN9, DNASE1L3, KLHL28, TRIM42, SORL1, PLA1A, ITIH1, MEDAG, CREBL2, KCNH4, SOCS3, UGT2A1, CCDC102B, ZSWIM4, AP5B1,
MPST, LIPE, NEGR1, CD69, PLCB2, NPR3, RAB25, RARB, DCAF4L2, MORC4, ABCC4, KCNA3, RNASEL, FCHSD2, PCM1, GBP6, CD163, GSTA3, SPINK8, ZNF490, DOCK6, NAALADL1, DIAPH3, TNNI3K, RCN3,
ATF6, ZNF461, FZD9, LHX3, MAMDC2, IGSF3, LDHC, HAO2, DMWD, PLCB1, PLXNA1, GNE, ACKR2, TM2D1, PPP3R2, DEFB119, CPNE5, RBM43, ABCA12, MAP3K13, ZNF136, KCNA7, MTNR1B, RANBP9, CABP5,
IGSF23, NCK2, METTL22, RNF212B, PARP6, KRTAP4-9, PCDHGB2, AMIGO1, ATG5, ATAT1, PITPNM3, TMEM252, ETNPPL, DDO, KLC4, RSPH9, SLC16A4, EDDM3B, LCP2, BEND4, RIT2, CLU, SPINK9, R3HDML, ZNF823,
ENPP3, TDRD6, CHMP2B, ATP6V1E2, CALR3, SOST, ZNF382, NFYA, TEAD1, POU3F3, GID4, ADCY2, PELI2, SHISA4, SGIP1, RPGRIP1L, ZNF780B, TRIM72, PAH, NTNG1, DNAJC22, PDCL2, DDR2, LGALS2, OPRPN,
STX17, CNGB1, PHOSPHO1, ELAPOR1, DNAI4, BPIFB1, LTA, TIGD3, TAGAP, GH1, EPG5, SNTN, NEU1, FUBP1, TMPRSS7, RAP1A, SLC4A5, PDZD4, GDPD4, PLA2G4B, SH2B3, CES3, MGLL, KRTAP21-3, TBC1D20,
TNFRSF11A, UPF3B, ATP4A, WNT11, ARHGAP31, DLGAP4, AGRP, P2RX3, VAV3, CEP85, FOXO3B, IL10, TEX55, PTBP2, CPM, TMEM255A, CHIT1, ANKAR, KCNJ14, C8orf74, EPCIP, ICOS, IFT122, KRTAP19-2, GPSM2,
ZSCAN23, CFAP92, RBM45, STYX, TENT4B, BHLHE22, CDK15, PNLDC1, PAGE4, AGPAT4, OMG, INPP5J, SLC25A15, RP2, SP4, TOMM6, KCNJ4, CDK17, GCNT4, PCDHB4, ANKRD31, IFNB1, ARSG, IFNA8, PCDHGA5,
PIK3R2, DHX58, POMGNT1, UBLCP1, EML1, PKLR, LIN28B, LGI1, MFNG, SNCAIP, CLEC4E, CSF1R, KCNN2, OSBPL3, PRUNE2, MARK2, RGL4, CLDN8, RASL11B, ZFP37, DGAT2L6, SLC22A9, PIK3CG, EGFR, VWA5B2,
ADGRL4, IFNGR1, MMP11, GSDMB, MAP1B, DNAH7, PIRT, SLC8A2, PSD, CPB1, COL27A1, GLRA1, ARL9, PLD6, FMO2, KCNB1, NABP1, BICRAL, KMT2B, KLRC2, DCDC2, BPIFB2, SLC30A7, TAFA3, DAAM1,
FAM91A1, DUOX1, FNDC1, GDAP1, LRRC18, TMEM102, ALX3, PIP5K1B, KCND3, C22orf42, EN2, YAP1, SLC2A3, MIX23, AUP1, CBLB, SEC14L4, NPHP1, HKDC1, PCDH15, ANXA13, FBXO34, LCN9, NLRC4, TSGA10,
AKAIN1, CCN1, DNAH9, SLC36A1, REST, CXCL5, PALD1, BOLA3, DCD, ANKRD33, PLEKHF2, SLC24A5, CHST8, PEX6, ADAMTS3, SELP, CYB5D1, ZDHHC9, PRG2, TMEM106A, DPYSL5, PDE8B, GUF1, OPN5, ASB11,
OTUD7A, GUCA1B, TSHZ1, ZNF366, LNPK, SFN, HOPX, RHOC, HEBP1, DCAF8L2, HIF1AN, LCORL, APLP1, PLA2G4D, SLC22A7, SOCS2, MROH9, ZHX1, CITED4, CYP1B1, JKAMP, COL24A1, TEX13B, NDRG3, RCOR2,
UNC13C, ZNF423, RIPK4, PTCHD4
